Set: GOBP_AXIS_ELONGATION
Species: Homo sapiens
Database: MSigDB 2026.2.Hs, GO biological process
Description: axis elongation
Exact source: GO:0003401

Members (10):
- BMP4 (bone morphogenetic protein 4)
- FGF1 (fibroblast growth factor 1)
- FGF10 (fibroblast growth factor 10)
- FGFR2 (fibroblast growth factor receptor 2)
- NKD1 (NKD inhibitor of Wnt signaling pathway 1)
- PPP2R3A (protein phosphatase 2 regulatory subunit B''alpha)
- PRICKLE1 (prickle planar cell polarity protein 1)
- SIX1 (SIX homeobox 1)
- SIX4 (SIX homeobox 4)
- SOX9 (SRY-box transcription factor 9)
